Organism: Homo sapiens
Source: TargetScanHuman 8.0
Method: default predictions from seed matches in 3' UTRs; a lower score predicts stronger repression

Cumulative weighted context++ score -0.4 or lower (18):
ACAA2, LIAS, SOSTDC1, CIAO1, PEA15, ANKRD29, IRAG1, YTHDF2, SRSF11, MARCHF6, KCNMB1, DYNLRB1, P2RX6, MACROH2A1, APEX1, DPY30, ITPRIPL1, MAP1LC3B

Score from -0.4 to -0.2 (53):
- AC137932.1
- AC174470.1
- ARK2N (arkadia (RNF111) N-terminal like PKA signaling regulator 2N)
- C1orf185 (chromosome 1 open reading frame 185)
- C1RL (complement C1r subcomponent like)
- CAMK1D (calcium/calmodulin dependent protein kinase ID)
- CCNG2 (cyclin G2)
- CDC27 (cell division cycle 27)
- CENPS-CORT (CENPS-CORT readthrough)
- CFL1 (cofilin 1)
- CIC (capicua transcriptional repressor)
- COL5A1 (collagen type V alpha 1 chain)
- CSF2RB (colony stimulating factor 2 receptor subunit beta)
- DMRT2 (doublesex and mab-3 related transcription factor 2)
- EBPL (EBP like)
- EEIG2 (EEIG family member 2)
- EIF4A1 (eukaryotic translation initiation factor 4A1)
- ERG28 (ergosterol biosynthesis 28 homolog)
- FAM219B (family with sequence similarity 219 member B)
- FCRLB (Fc receptor like B)
- FMR1 (fragile X messenger ribonucleoprotein 1)
- FOXP2 (forkhead box P2)
- GNG2 (G protein subunit gamma 2)
- HTR2A (5-hydroxytryptamine receptor 2A)
- KCNJ9 (potassium inwardly rectifying channel subfamily J member 9)
- KIF3B (kinesin family member 3B)
- KLHL18 (kelch like family member 18)
- LPXN (leupaxin)
- LSM11 (LSM11, U7 small nuclear RNA associated)
- LTB (lymphotoxin beta)
- NCKAP1L (NCK associated protein 1 like)
- NIF3L1 (NGG1 interacting factor 3 like 1)
- NMNAT3 (nicotinamide nucleotide adenylyltransferase 3)
- PEX19 (peroxisomal biogenesis factor 19)
- PHB1 (prohibitin 1)
- POLR3D (RNA polymerase III subunit D)
- POLR3E (RNA polymerase III subunit E)
- RAB22A (RAB22A, member RAS oncogene family)
- RAB30 (RAB30, member RAS oncogene family)
- RAF1 (Raf-1 proto-oncogene, serine/threonine kinase)
- RND2 (Rho family GTPase 2)
- RNF207 (ring finger protein 207)
- RNF4 (ring finger protein 4)
- RNF5 (ring finger protein 5)
- RTBDN (retbindin)
- SLC29A2 (solute carrier family 29 member 2)
- SLC4A8 (solute carrier family 4 member 8)
- SMTNL2 (smoothelin like 2)
- ST13 (ST13 Hsp70 interacting protein)
- STRN (striatin)
- TANGO2 (transport and golgi organization 2 homolog)
- UPF2 (UPF2 regulator of nonsense mediated mRNA decay)
- ZFP69B (ZFP69 zinc finger protein B)

Score weaker than -0.2, or not scored (99):
- TET3 (tet methylcytosine dioxygenase 3)
- PPP2R1B (protein phosphatase 2 scaffold subunit Abeta)
- STK4 (serine/threonine kinase 4)
- JAKMIP2 (janus kinase and microtubule interacting protein 2)
- THBS1 (thrombospondin 1)
- UHMK1 (U2AF homology motif kinase 1)
- AAK1 (AP2 associated kinase 1)
- POFUT4 (protein O-fucosyltransferase 4)
- VPS35 (VPS35 retromer complex component)
- PITPNA (phosphatidylinositol transfer protein alpha)
- HECTD4 (HECT domain E3 ubiquitin protein ligase 4)
- PSMF1 (proteasome inhibitor subunit 1)
- CCDC171 (coiled-coil domain containing 171)
- GINS2 (GINS complex subunit 2)
- EARS2 (glutamyl-tRNA synthetase 2, mitochondrial)
- FRMPD4 (FERM and PDZ domain containing 4)
- PRR14L (proline rich 14 like)
- ZNF827 (zinc finger protein 827)
- NFASC (neurofascin)
- CNP (2',3'-cyclic nucleotide 3' phosphodiesterase)
- TBC1D20 (TBC1 domain family member 20)
- MB (myoglobin)
- E2F1 (E2F transcription factor 1)
- POLR2J2 (RNA polymerase II subunit J2)
- N4BP1 (NEDD4 binding protein 1)
- GATAD2B (GATA zinc finger domain containing 2B)
- FUBP1 (far upstream element binding protein 1)
- TUBB6 (tubulin beta 6 class V)
- FAM174B (family with sequence similarity 174 member B)
- NR2F1 (nuclear receptor subfamily 2 group F member 1)
- QKI (QKI, KH domain containing RNA binding)
- PLAGL2 (PLAG1 like zinc finger 2)
- CPLX1 (complexin 1)
- B3GAT2 (beta-1,3-glucuronyltransferase 2)
- TCEANC2 (transcription elongation factor A N-terminal and central domain containing 2)
- PURB (purine rich element binding protein B)
- GPC6 (glypican 6)
- IL16 (interleukin 16)
- RORB (RAR related orphan receptor B)
- SHH (sonic hedgehog signaling molecule)
- ZNF618 (zinc finger protein 618)
- ZNF652 (zinc finger protein 652)
- HNRNPL (heterogeneous nuclear ribonucleoprotein L)
- COL9A2 (collagen type IX alpha 2 chain)
- KDM2A (lysine demethylase 2A)
- GABBR2 (gamma-aminobutyric acid type B receptor subunit 2)
- KCNK10 (potassium two pore domain channel subfamily K member 10)
- ANKRD17 (ankyrin repeat domain 17)
- HAUS5 (HAUS augmin like complex subunit 5)
- SNORC (secondary ossification center associated regulator of chondrocyte maturation)
- CFAP263 (cilia and flagella associated protein 263)
- FTSJ3 (FtsJ RNA 2'-O-methyltransferase 3)
- TMEM35A (transmembrane protein 35A)
- INO80 (INO80 complex ATPase subunit)
- TRIM13 (tripartite motif containing 13)
- CRACD (capping protein inhibiting regulator of actin dynamics)
- CDX2 (caudal type homeobox 2)
- EPS8 (EGFR pathway substrate 8, signaling adaptor)
- SIM2 (SIM bHLH transcription factor 2)
- STEAP4 (STEAP4 metalloreductase)
- ELP5 (elongator acetyltransferase complex subunit 5)
- PSMG4 (proteasome assembly chaperone 4)
- KPNA1 (karyopherin subunit alpha 1)
- WDFY4 (WDFY family member 4)
- DNLZ (DNL-type zinc finger)
- EEF1A1 (eukaryotic translation elongation factor 1 alpha 1)
- STEAP3 (STEAP3 metalloreductase)
- IQGAP1 (IQ motif containing GTPase activating protein 1)
- FRA10AC1 (FRA10A associated CGG repeat 1)
- CXorf38 (chromosome X open reading frame 38)
- RP11-181C3.1
- UBE2G1 (ubiquitin conjugating enzyme E2 G1)
- MAP2K7 (mitogen-activated protein kinase kinase 7)
- HNRNPU (heterogeneous nuclear ribonucleoprotein U)
- HSD3B7 (hydroxy-delta-5-steroid dehydrogenase, 3 beta- and steroid delta-isomerase 7)
- SEMA4F (ssemaphorin 4F)
- IFT46 (intraflagellar transport 46)
- EFNA5 (ephrin A5)
- PHLPP2 (PH domain and leucine rich repeat protein phosphatase 2)
- ENOSF1 (enolase superfamily member 1)
- DLG3 (discs large MAGUK scaffold protein 3)
- AL163636.6
- MDGA2 (MAM domain containing glycosylphosphatidylinositol anchor 2)
- TMEM120B (transmembrane protein 120B)
- CCR7 (C-C motif chemokine receptor 7)
- KICS2 (KICSTOR subunit 2)
- ZNF292 (zinc finger protein 292)
- AP5M1 (adaptor related protein complex 5 subunit mu 1)
- SV2C (synaptic vesicle glycoprotein 2C)
- HIP1 (huntingtin interacting protein 1)
- KDELR1 (KDEL endoplasmic reticulum protein retention receptor 1)
- RSPRY1 (ring finger and SPRY domain containing 1)
- TPRG1 (tumor protein p63 regulated 1)
- CLCN6 (Cl-/H+ antiporter 6)
- SYNCRIP (synaptotagmin binding cytoplasmic RNA interacting protein)
- POLDIP2 (DNA polymerase delta interacting protein 2)
- ARF3 (ARF GTPase 3)
- XPR1 (xenotropic and polytropic retrovirus receptor 1)
- PDE4D (phosphodiesterase 4D)

microRNA family: miR-493-3p (seed GAAGGUC)
Members: hsa-miR-493-3p UGAAGGUCUACUGUGUGCCAGG
